Disease: cholera
Species: Homo sapiens
Database: Alliance of Genome Resources disease annotations
Description: A primary bacterial infectious disease that is described as an acute, diarrheal illness caused by infection of the intestine with the bacterium Vibrio cholerae, which is characterized by profuse watery diarrhea, vomiting, leg cramps, circulatory collapse and shock.
Identifier: DOID:1498
Synonyms: cholera due to Vibrio cholerae; choleras; cholera - Vibrio cholerae; Vibrio cholerae
Parent terms: is a primary bacterial infectious disease; is a Vibrio Infections
Evidence codes: IEP expression pattern

Associated genes (2):
- MIR155 (microRNA 155): marker, IEP PMID:28319200
- DUOX2 (dual oxidase 2): marker, IEP PMID:29133347
